Organism: Homo sapiens
Source: Enrichr library Rummagene signatures
Set type: gene sets mined from supplementary tables of open-access papers
Resource: https://rummagene.com/

Labelled up (85):
- NINJ1 (ninjurin 1)
- NKX3-1 (NK3 homeobox 1)
- NPFF (neuropeptide FF-amide peptide precursor)
- NPNT (nephronectin)
- NPRL3 (NPR3 like, GATOR1 complex subunit)
- NRIP2 (nuclear receptor interacting protein 2)
- NT5DC2 (5'-nucleotidase domain containing 2)
- NXN (nucleoredoxin)
- NXPE2 (neurexophilin and PC-esterase domain family member 2)
- NXT1 (nuclear transport factor 2 like export factor 1)
- OGFRL1 (opioid growth factor receptor like 1)
- OGN (osteoglycin)
- OLAH (oleoyl-ACP hydrolase)
- OR2H2 (olfactory receptor family 2 subfamily H member 2)
- ORAI3 (ORAI calcium release-activated calcium modulator 3)
- OSM (oncostatin M)
- P2RX7 (purinergic receptor P2X 7)
- P4HA2 (prolyl 4-hydroxylase subunit alpha 2)
- PACSIN2 (protein kinase C and casein kinase substrate in neurons 2)
- PAFAH1B3 (platelet activating factor acetylhydrolase 1b catalytic subunit 3)
- PALD1 (phosphatase domain containing paladin 1)
- PARVG (parvin gamma)
- PAX6 (paired box 6)
- PBX3 (PBX homeobox 3)
- PCED1A (PC-esterase domain containing 1A)
- PCF11 (PCF11 cleavage and polyadenylation factor subunit)
- PCOLCE (procollagen C-endopeptidase enhancer)
- PDGFRB (platelet derived growth factor receptor beta)
- PDIA4 (protein disulfide isomerase family A member 4)
- PDPN (podoplanin)
- PDZK1 (PDZ domain containing 1)
- PDZK1P1 (PDZ domain containing 1 pseudogene 1)
- PFKFB3 (6-phosphofructo-2-kinase/fructose-2,6-biphosphatase 3)
- PGAM2 (phosphoglycerate mutase 2)
- PHB1 (prohibitin 1)
- PHF10 (PHD finger protein 10)
- PHF2 (PHD finger protein 2)
- PHGDH (phosphoglycerate dehydrogenase)
- PIAS4 (protein inhibitor of activated STAT 4)
- PIGM (phosphatidylinositol glycan anchor biosynthesis class M)
- PIK3CG (phosphatidylinositol-4,5-bisphosphate 3-kinase catalytic subunit gamma)
- PIM1 (Pim-1 proto-oncogene, serine/threonine kinase)
- PKN2 (protein kinase N2)
- PLAGL2 (PLAG1 like zinc finger 2)
- PLCD1 (phospholipase C delta 1)
- PLCD3 (phospholipase C delta 3)
- PLEKHM1 (pleckstrin homology and RUN domain containing M1)
- PLEKHO2 (pleckstrin homology domain containing O2)
- PLOD1 (procollagen-lysine,2-oxoglutarate 5-dioxygenase 1)
- PNISR (PNN interacting serine and arginine rich protein)
- PNP (purine nucleoside phosphorylase)
- PNPT1 (polyribonucleotide nucleotidyltransferase 1)
- PODN (podocan)
- POGK (pogo transposable element derived with KRAB domain)
- POLD1 (DNA polymerase delta 1, catalytic subunit)
- POLG (DNA polymerase gamma, catalytic subunit)
- POLH (DNA polymerase eta)
- POLR2F (RNA polymerase II, I and III subunit F)
- POLR2M (RNA polymerase II subunit M)
- POMT2 (protein O-mannosyltransferase 2)
- POU2F2 (POU class 2 homeobox 2)
- PPM1D (protein phosphatase, Mg2+/Mn2+ dependent 1D)
- PPP1R16A (protein phosphatase 1 regulatory subunit 16A)
- PPP4R1 (protein phosphatase 4 regulatory subunit 1)
- PRCP (prolylcarboxypeptidase)
- PRELP (proline and arginine rich end leucine rich repeat protein)
- PRKD2 (protein kinase D2)
- PRKD3 (protein kinase D3)
- PRR14 (proline rich 14)
- PSD2 (pleckstrin and Sec7 domain containing 2)
- PSD4 (pleckstrin and Sec7 domain containing 4)
- PSMB8 (proteasome 20S subunit beta 8)
- PTAR1 (protein prenyltransferase alpha subunit repeat containing 1)
- PTBP1 (polypyrimidine tract binding protein 1)
- PTCHD1 (patched domain containing 1)
- PTH1R (parathyroid hormone 1 receptor)
- PTTG1IP (PTTG1 interacting protein)
- PXDC1 (PX domain containing 1)
- RAB27A (RAB27A, member RAS oncogene family)
- RAB29 (RAB29, member RAS oncogene family)
- RAB3IL1 (RAB3A interacting protein like 1)
- RAD54L2 (RAD54 like 2)
- RAMP3 (receptor activity modifying protein 3)
- RASEF (RAS and EF-hand domain containing)
- TENT4B (terminal nucleotidyltransferase 4B)

Gene set: PMC6208860-12035 2018 1036 MOESM1 ESM.docx-1-UP-regulated AD-genes 5
Study: PMC6208860
